Organism: Homo sapiens
Source: Harmonizome dataset Pathway Commons Protein-Protein Interactions
Set type: interacting protein
Association: protein-protein associations from low-throughput or high-throughput protein-protein interaction data
Measurement: association by data aggregation

Genes (16):
UBC, TRAF6, C10orf88, JUND, CSNK2A1, DNAJB1, PSMC1, SMURF1, SMAD5, PSMC5, CASP3, IFI35, RPS20, JUN, FLNB, USP7

Set: PLEKHO1
pleckstrin homology domain containing, family O member 1.  (NCBI Entrez Gene Database, 51177)
Link: http://www.ncbi.nlm.nih.gov/gene/51177
